Organism: Schizosaccharomyces pombe
Source: PomBase single-locus phenotype annotations

Genes whose perturbation gives this phenotype (36):
- mek1 (meiosis-specific serine/threonine protein kinase): mek1-KD (amino_acid_mutation, Not assayed or wild type, Other) PMID:21084840; mek1delta (deletion, Other) PMID:20123974; mek1delta (deletion, Other) PMID:21084840; 2 more
- rec8 (meiotic cohesin complex kleisin subunit Rec8): rec8delta (deletion, Other) PMID:16043696; rec8-110 (unknown, Not assayed or wild type, cell growth assay) PMID:10207075; rec8(1-134) (partial_amino_acid_deletion, Not assayed or wild type, cell growth assay) PMID:10207075
- rad55 (DNA recombination mediator, RecA family ATPase Rad55/Rhp55): rad55delta (deletion, cell growth assay) PMID:10430583; rad55delta (deletion, reporter gene assay) PMID:25414342
- mde2 (protein Mde2): mde2delta (deletion, Other) PMID:16169489
- rec7: rec7-102 (unknown, Not assayed or wild type, cell growth assay) PMID:2806887; rec7delta (deletion, Other) PMID:11156975
- meu13 (TBPIP family protein): meu13delta (deletion, cell growth assay) PMID:11447128; meu13delta (deletion, Other) PMID:15210864
- bqt3 (bouquet formation protein Bqt3): bqt3delta (deletion, cell growth assay) PMID:19948484
- bqt1 (bouquet formation protein Bqt1): bqt1delta (deletion, cell growth assay) PMID:16615890; bqt1delta (deletion, cell growth assay) PMID:16303567
- ctp1 (CtIP family endonuclease): ctp1-30 (other, Not assayed or wild type, Other) PMID:26130711; ctp1-8 (amino_acid_deletion_and_mutation, Not assayed or wild type, Other) PMID:26130711; ctp1-5 (partial_nucleotide_deletion, Not assayed or wild type, Other) PMID:26130711; 4 more
- bqt4 (integral nuclear inner membrane protein Bqt4): bqt4delta (deletion, cell growth assay) PMID:19948484
- nse1 (Smc5-6 complex ubiquitin-protein ligase E3 subunit Nse1): nse1-1 (unknown, Not assayed or wild type, Other) PMID:15331764
- rad17 (RFC-like checkpoint protein Rad17): rad17delta (deletion, Other) PMID:15210864
- rec25: rec25delta (deletion, cell growth assay) PMID:16303567; rec25delta (deletion, reporter gene assay) PMID:28469148; rec25-237 (amino_acid_mutation, Not assayed or wild type, reporter gene assay) PMID:28469148; 3 more
- sfr1 (DNA recombination mediator Sfr1): sfr1delta (deletion, reporter gene assay) PMID:25414342; sfr1delta (deletion, Other) PMID:22723423
- rec24: rec24delta (deletion, reporter gene assay) PMID:21429938; rec24delta (deletion, cell growth assay) PMID:16303567
- tht2 (karyogamy protein Tht2): tht2delta (deletion, cell growth assay) PMID:16303567
- rdl1 (RAD51D-like protein 1): rdl1delta (deletion, reporter gene assay) PMID:25414342
- rlp1 (RecA family ATPase Rlp1): rlp1delta (deletion, reporter gene assay) PMID:25414342
- rec12 (DNA topoisomerase type II (DSB-forming) Rec12/Spo11): rec12delta (deletion, Other) PMID:25579976
- rec11 (meiotic cohesin complex STAG protein Rec11): rec11delta (deletion, cell growth assay) PMID:25579976; rec11delta (deletion, Other) PMID:16043696; rec11-5A (amino_acid_mutation, Not assayed or wild type, cell growth assay) PMID:25579976; 1 more
- dmc1 (RecA family recombinase DMC1): dmc1delta (deletion, Other) PMID:10908327; dmc1delta (deletion, cell growth assay) PMID:25414342; dmc1delta (deletion, Other) PMID:15210864
- bqt2 (bouquet formation protein Bqt2): bqt2delta (deletion, cell growth assay) PMID:16615890; bqt2delta (deletion, cell growth assay) PMID:16303567
- rec10: rec10-216 (amino_acid_mutation, Not assayed or wild type, reporter gene assay) PMID:28469148; rec10-116 (partial_amino_acid_deletion, Not assayed or wild type, reporter gene assay) PMID:28469148; rec10-155::LEU2 (disruption, Not assayed or wild type, reporter gene assay) PMID:28469148; 5 more
- fml1 (ATP-dependent 3' to 5' DNA helicase): fml1+ (wild_type, Overexpression, Other) PMID:22723423
- crs1 (cyclin Crs1): crs1delta (deletion, reporter gene assay) PMID:30640914
- rec15: rec15-124 (unknown, Not assayed or wild type, cell growth assay) PMID:8559063
- moa1 (meikin): moa1delta (deletion, cell growth assay) PMID:16303567
- mug20 (protein mug20): mug20delta (deletion, reporter gene assay) PMID:28469148; mug20-250 (amino_acid_mutation, Not assayed or wild type, reporter gene assay) PMID:28469148; mug20-251 (amino_acid_mutation, Not assayed or wild type, reporter gene assay) PMID:28469148
- mcp7 (protein Mcp7): mcp7delta (deletion, Other) PMID:15210864
- fbh1 (DNA helicase I, ubiquitin ligase F-box adaptor Fbh1): fbh1delta (deletion, Other) PMID:22723423
- mus81 (Holliday junction resolvase subunit Mus81): mus81delta (deletion, Other) PMID:22723423; mus81delta (deletion, Other) PMID:20040574
- sws1 (SWIM domain-containing Srs2-interacting protein 1): sws1delta (deletion, reporter gene assay) PMID:25414342
- rqh1 (RecQ type DNA helicase Rqh1): rqh1delta (deletion, reporter gene assay) PMID:25414342
- hop1 (synaptonemal complex-associated protein hop1): hop1delta (deletion, Other) PMID:20123974
- rec27: rec27delta (deletion, cell growth assay) PMID:16303567; rec27delta (deletion, reporter gene assay) PMID:28469148; rec27-240 (amino_acid_mutation, Not assayed or wild type, reporter gene assay) PMID:28469148; 1 more
- taz1 (telomere length regulator): taz1delta (deletion, cell growth assay) PMID:9572143

Phenotype: decreased intergenic meiotic recombination
A cellular process phenotype in which the occurrence of two meiotic reciprocal recombination events (crossovers) close to each other is decresed. As a result, the resolution of meiotic recombination intermediates results in the formation of a crossover at a lower frequency than normal, and the occurrence of intergenic meiotic recombination is decreased.
Identifier: FYPO:0002485
Synonyms: decreased meiotic intergenic recombination; decreased resolution of meiotic recombination intermediates with crossover formation; reduced intergenic meiotic recombination; reduced resolution of meiotic recombination intermediates with crossover formation
Parent terms: is a decreased meiotic recombination
